Organism: Bos taurus
Source: Gene Ontology annotations
Aspect: biological process
Further genes annotated only to more specific terms: 2280
Evidence codes: IEA electronic annotation; ISS sequence or structural similarity

Genes annotated directly (2):
- MED1 (mediator complex subunit 1): involved in, ISS; IEA
- MITF (melanocyte inducing transcription factor): involved in, IEA

GO term: regulation of RNA biosynthetic process
Any process that modulates the frequency, rate or extent of RNA biosynthetic process.
Identifier: GO:2001141
Synonyms: regulation of RNA anabolism; regulation of RNA biosynthesis; regulation of RNA formation; regulation of RNA synthesis
Parent terms: is a regulation of macromolecule biosynthetic process; is a regulation of RNA metabolic process
Regulates: regulates RNA biosynthetic process
Child terms with annotated genes: regulation of DNA-templated transcription (2276); regulation of termination of DNA-templated transcription (5); regulation of single stranded viral RNA replication via double stranded DNA intermediate (7); negative regulation of RNA biosynthetic process (789); positive regulation of RNA biosynthetic process (1023)
